Organism: Homo sapiens
Source: Harmonizome dataset Pathway Commons Protein-Protein Interactions
Set type: interacting protein
Association: protein-protein associations from low-throughput or high-throughput protein-protein interaction data
Measurement: association by data aggregation

Genes (227):
AASS ABCB7 ACOT8 ACTL6A AKAP8 AKAP8L ALDH18A1 ALDH1B1 ARF4 ARHGEF2 ARL1 ASS1 ATP1A1 ATP2A2 ATP5F1C ATP5MF BARD1 BCR BRCA1 C1QBP CCN1 CCT2 CCT3 CCT4 CCT5
CCT6A CCT8 CDK1 CEPT1 CHD4 CHTF18 COPG1 COPG2 CRK CSE1L DDX1 DDX20 DDX3X DDX52 DHX15 DIMT1 DNAJA2 DNAJA3 DNAJB6 DPM1 DYNC1H1 EEF1G EFTUD2 EIF3E EIF3I
EIF4A1 EIF4ENIF1 ELP1 EP400 ERCC3 ETFA FANCD2 FBL FBXW7 FBXW8 GANAB GCDH GCN1 GTF2I GTF3C1 GTF3C2 GTF3C3 GTF3C4 H2BC13 HACL2 HADHB HASPIN HDAC1 HDAC2 HELLS
HIGD1A HNF1A HNF4A HNRNPA0 HNRNPF HNRNPK HSPB1 HSPD1 HSPH1 HUWE1 IDH3A IDH3B IDH3G IGF2BP1 IGF2BP2 IPO13 IPO4 IPO7 IPO9 IQGAP2 IQGAP3 IRAK1 IRS4 KPNA2 KPNA4
KPNB1 LMNA LONP1 LRPPRC MAPKAP1 MARS1 MAX MCM7 MMS19 MOGS MRPS22 MRPS34 MSH2 MSH3 MSH6 MYBBP1A MYC MYO5C MYO9A MYO9B NDUFA5 NDUFA8 NDUFS1 NDUFS2 NDUFS3
NEK9 NONO NOP56 NRF1 NUCLEOLIN NUP133 NUP153 OAT P4HA1 PCBP1 PELO PLK1 PLOD3 POLD1 POLE POLR2A POLR2B PPP1CA PPP6C PPT1 PRKDC PRPF6 PSMA1 PSMA2 PSMA3
PSMA4 PSMA5 PSMA7 PSMB1 PSMB3 PSMB4 PSMB5 PSMC1 PSMC2 PSMC3 PSMC4 PSMC6 PSMD2 PSMD3 PSMD4 PSME4 PTGES2 PTPN14 RAF1 RANBP2 RFC2 RFC3 RFC5 RNH1 RNMT
RPN1 RPN2 RPP30 RUVBL1 RUVBL2 SARS1 SEC61A1 SHOC2 SKP1 SLC25A1 SLC25A11 SLC25A12 SLC25A13 SLIT2 SMARCA5 SMARCC1 SMC2 SMC4 SNRNP200 SOX2 SPTLC1 SQOR SQSTM1 SSR4 SUCLG1
TCP1 TMPO TOP1 TOP2A TRIM28 TRMT1L TRRAP TTC27 TUBA4A TUBG1 TUBGCP2 U2SURP UBC UBE3C UBR2 WDR77 XPO1 XPO5 XPOT XRCC5 XRCC6 XRN1 YWHAB YWHAE YWHAQ
ZNF121 ZNF281

Gene set: RNGTT
RNA guanylyltransferase and 5'-phosphatase.  (NCBI Entrez Gene Database, 8732)
Link: http://www.ncbi.nlm.nih.gov/gene/8732
